USP21 (Homo sapiens): relations recorded in MSigDB transcription factor motif sets

USP21 has its expression controlled by PCBP1; SP1; ZIC1.